# notochord development (GO:0030903)

Organism: Danio rerio
Source: FishEnrichr library GO Biological Process 2018
Set type: genes annotated to a Gene Ontology biological process

Genes (51):
b4galt1, bmp2b, bmp4, bmpr2a, bmpr2b, cavin1b, ccn2a, cdh7a, col15a1a, col27a1a, col27a1b, col2a1a, col2a1b, col8a1a, copa, copb1, copb2, crim1, dharma, dkk1b, egfl6, emilin3a, fas, fbn3, fgf8a,
foxh1, fstl1a, fstl1b, gpc4, hjv, igf2a, igf2b, lama1, lama4, lamb1a, loxl1, ndr2, ngs, noto, pacsin3, pappa2, scarb2a, slc2a10, sp5l, tbx2b, tbxta, tdgf1, vangl2, wnt3a, wnt8a,
znf219
